Gene list: ribosome
Species: Homo sapiens
Database: Harmonizome dataset COMPARTMENTS Curated Protein Localization Evidence Scores
Description: An intracellular organelle, about 200 A in diameter, consisting of RNA and protein. It is the site of protein biosynthesis resulting from translation of messenger RNA (mRNA). It consists of two subunits, one large and one small, each containing only protein and RNA. Both the ribosome and its subunits are characterized by their sedimentation coefficients, expressed in Svedberg units (symbol: S). Hence, the prokaryotic ribosome (70S) comprises a large (50S) subunit and a small (30S) subunit, while the eukaryotic ribosome (80S) comprises a large (60S) subunit and a small (40S) subunit. Two sites on the ribosomal large subunit are involved in translation, namely the aminoacyl site (A site) and peptidyl site (P site). Ribosomes from prokaryotes, eukaryotes, mitochondria, and chloroplasts have characteristically distinct ribosomal proteins. (Gene Ontology, GO_0005840)
Set type: cellular component
Association: protein-cellular component associations by integrating evidence from manual literature curation
Measurement: association by literature curation

Genes (205):
RPS15, MRPL41, RPS15A, MRPL51, HBA1, ABCF1, RPLP0, RPLP1, RPLP2, RPL41, MRPL58, RPS16, RPS17, RPS10, RPS11, RPS12, RPS13, RPL36A, HBA2, ZNF713, APEX1, RPL13A, RPL3L, RPS3A, MRPL28,
MRPL20, MRPL27, LARP4B, RPL31, RPL37, RPL38, RPL39, RPL27A, MTERF4, RPL23A, RPL30, RPL32, RPL35, RPL34, RPL36, GCN1, RPL10L, RPS8, RPS9, RPS2, RPS3, RPS5, RPS6, RPS7, RPS4X,
RPSA, RPL29, RPL10A, RPL22, RPL23, RPL21, RPL26, RPL27, RPL24, RPL28, RPS27A, MRPS33, MRPL32, RPL10, RPL17, RPL15, RPL14, MRPL9, MRPL3, RPS18, RPS19, RPL11, RPL13, MRPL35, MRPL34,
MRPL37, MRPL36, FAU, RPL39L, RPL19, RPL18, RPS14, RPL35A, RPL6, NSUN4, RPS21, RPS20, RPS23, RPS24, RPS27, RPS26, RPL37A, MRPL43, MRPL42, MRPL39, KGD4, RPS28, RPS29, RPL4, RPL5,
RPL3, RPL7, MRPS18A, RPL9, MRPS18C, MRPS14, MRPS15, RACK1, RPS25, MRPS16, MRPL18, MRPS18B, RPL8, RPL7A, MTG1, UBA52, DNAJC21, MRPS6, MTG2, MRPS9, MRPS17, RPL18A, RPS4Y1, MRPL11, MRPL12,
MRPL49, MRPL48, MRPS21, MRPS28, MRPS26, RPL12, MRPS24, MRPL13, SF1, MRPS22, RPS18P12, MRPS11, MRPS12, MRPS7, FXR2, RRBP1, MRPS35, NR0B1, MRPL10, EIF2AK4, MRPL40, NUFIP1, NUFIP2, APOD, SRP68,
MRPL52, MRPL55, SERP1, MRPL23, MRPL38, MRPL24, METTL17, RPS27L, RPL36AL, MRPS27, RPL7L1, RPS26P11, RPL13AP3, MRPL14, MRPS25, MRPS23, RPS6KL1, MRPL21, RPS4Y2, MRPS34, RPL37AP8, MRPS5, RPL39P5, MRPL33, MRPL16,
MRPL54, C2orf15, MRPL45, MRPL50, MRPL53, MRPL2, MRPL4, RPL22L1, MRPS10, RPS10P5, MRPL17, MRPL46, MRPS30, MRPL44, MRPL19, DAP3, MRPL1, CANX, METAP1, ZCCHC17, PRMT3, MRPS2, REPIN1, MRPS31, MRPL57,
MRPL47, MRPL15, RPL26L1, SNCA, MRPL22
